# activation of GTPase activity

Organism: Mus musculus
Source: Gene Ontology annotations
Aspect: biological process
Evidence codes: IDA direct assay; IGI genetic interaction; IMP mutant phenotype; ISO sequence orthology; ISS sequence or structural similarity

Any process that initiates the activity of an inactive GTPase through the replacement of GDP by GTP.

Genes annotated directly (16):
- Rasgrp1 (RAS guanyl releasing protein 1): acts upstream of or within, IMP (occurs in mast cell) PMID:17190838 | involved in, IMP PMID:11017103; ISO
- Ndel1 (nudE neurodevelopment protein 1 like 1): acts upstream of or within, IDA PMID:18331715
- Tbc1d7 (TBC1 domain family, member 7): involved in, IMP PMID:22795129; ISO
- Crk (Crk proto-oncogene, adaptor protein): acts upstream of or within, IGI with Rapgef1 PMID:25621495; IGI with Crkl PMID:25621495; IGI with Nedd9 PMID:25621495
- Nedd9 (neural precursor cell expressed, developmentally down-regulated gene 9): acts upstream of or within, IGI with Rapgef1 PMID:25621495; IGI with Crkl PMID:25621495; IGI with Crk PMID:25621495
- Akt2 (Akt serine/threonine kinase 2): acts upstream of or within, IGI with Ralgapb PMID:21148297; IGI with Ralgapa2 PMID:21148297
- Rapgef1 (Rap guanine nucleotide exchange factor (GEF) 1): acts upstream of or within, IGI with Crkl PMID:25621495; IGI with Crk PMID:25621495; IGI with Nedd9 PMID:25621495
- Ptk2b (PTK2 protein tyrosine kinase 2 beta): acts upstream of or within, IDA (occurs in cerebral cortex) PMID:29911975; IMP (occurs in cerebral cortex) PMID:29911975 | involved in, ISO
- Rcc2 (regulator of chromosome condensation 2): involved in, IGI with Coro1c (has input Rac1) PMID:25074804
- Ralgapa1 (Ral GTPase activating protein, alpha subunit 1): involved in, ISS
- Ralgapb (Ral GTPase activating protein, beta subunit (non-catalytic)): acts upstream of or within, IGI with Ralgapa2 PMID:21148297 | involved in, ISS; ISO
- Ralgapa2 (Ral GTPase activating protein, alpha subunit 2 (catalytic)): acts upstream of or within, IGI with Ralgapb PMID:21148297 | involved in, ISS; ISO
- Syde1 (synapse defective 1, Rho GTPase, homolog 1 (C. elegans)): involved in, ISS
- Crkl (Crk like proto-oncogene, adaptor protein): acts upstream of or within, IGI with Rapgef1 PMID:25621495; IGI with Crk PMID:25621495; IGI with Nedd9 PMID:25621495
- Coro1c (coronin, actin binding protein 1C): involved in, IGI with Rcc2 (has input Rac1) PMID:25074804; IMP PMID:25074804
- Arhgap24 (Rho GTPase activating protein 24): acts upstream of or within, IMP PMID:21911940

Genes annotated directly: involved in, ISO (10):
Tsc1, Rasgrf1, Ccdc125, Tiam1, Pip5k1a, Arhgap42, Iqsec3, Mtss2, Epha2, Rangap1

Genes annotated directly: involved in, ISS; ISO (8):
- Abr (active BCR-related gene)
- Apc2 (APC regulator of WNT signaling pathway 2)
- Arhgef16 (Rho guanine nucleotide exchange factor 16)
- Bcr (BCR activator of RhoGEF and GTPase)
- Ect2 (epithelial cell transforming 2)
- Rhog (ras homolog family member G)
- Scrib (scribbled planar cell polarity)
- Sipa1l1 (signal-induced proliferation-associated 1 like 1)

Identifier: GO:0090630
Parent terms: is a positive regulation of GTPase activity
